Organism: Homo sapiens
Source: Human Phenotype Ontology gene annotations

Genes with this phenotype in their diseases (1):
- DEF6 (DEF6 guanine nucleotide exchange factor): immunodeficiency 87 and autoimmunity (OMIM:619573, 1/1)

Genes in whose patients this phenotype was looked for and not seen (1):
- FLT3LG (fms related receptor tyrosine kinase 3 ligand): immunodeficiency 125 (OMIM:620926, 0/2)

Phenotype: Increased fecal calprotectin level
An increased amount of calprotectin in the feces.
Identifier: HP:0034056
Parent terms: is a Abnormal stool composition
